Organism: Homo sapiens
Source: Enrichr library Reactome 2022
Set type: genes taking part in a curated pathway
Resource: https://reactome.org/download-data

Genes (11):
ASRGL1, ATAT1, FAH, GSTZ1, HGD, HPD, IL4I1, KYAT1, PAH, PCBD1, QDPR

Set: Phenylalanine And Tyrosine Metabolism R-HSA-8963691
